Hepatic periportal necrosis
Homo sapiens, Human Phenotype Ontology gene annotations

A type of hepatic necrosis that is concentrated around the necrosis of hepatocytes localized around the intrahepatic branch of portal vein.

Identifier: HP:0002614
Parent terms: is a Hepatic necrosis

Genes with this phenotype in their diseases (3):
- ETFA (electron transfer flavoprotein subunit alpha): multiple acyl-CoA dehydrogenase deficiency (OMIM:231680)
- ETFDH (electron transfer flavoprotein dehydrogenase): multiple acyl-CoA dehydrogenase deficiency (OMIM:231680)
- ETFB (electron transfer flavoprotein subunit beta): multiple acyl-CoA dehydrogenase deficiency (OMIM:231680)
